# Suz12 (SUZ12 polycomb repressive complex 2 subunit)

Organism: Mus musculus
Source: TFLink, small-scale evidence

Targets (3):
- Bcl2l11 (BCL2 like 11): chromatin immunoprecipitation assay, inferred by curator [GTRD, ORegAnno, PAZAR, TRRUST]; PMID 23852375, 26578589, 18971253, 27924024, 29087512
- Cdh1 (cadherin 1): inferred by curator [TRRUST]; PMID 29087512, 18519590
- Dkk1 (dickkopf WNT signaling pathway inhibitor 1): chromatin immunoprecipitation assay, inferred by curator [GTRD, TRRUST]; PMID 29087512, 19351856, 27924024
